Antigone rubicunda: curated Gene Ontology annotations
Source: UniProt-GOA
Evidence codes: ISS sequence or structural similarity

mitochondrial inner membrane (cellular component, GO:0005743)
- MT-CYB (Cytochrome b): located in, ISS
